# positive regulation of SMAD protein signal transduction (GO:0060391)

Organism: Rattus norvegicus
Source: miEAA, GO Annotations indirect mature

microRNAs (8):
rno-miR-146a-5p rno-miR-27a-5p rno-miR-29a-3p rno-miR-30b-5p rno-miR-494-3p rno-miR-7a-5p rno-miR-7b rno-miR-99a-5p
